Set: BL1776 (STK10)
Species: Homo sapiens
Database: Harmonizome dataset NURSA Protein Complexes
Set type: protein complex
Association: protein-protein complex associations by identification of protein in complex recovered using IP-MS
Measurement: protein complex by immuno-precipitation followed by mass spectrometry

Genes (91):
ACTC1, ACTG1, ANXA2, ASF1B, BLM, C4B, CCT2, CCT4, CCT5, CEP104, CKAP5, CLTCL1, CTTN, DCD, DDB1, DHX30, DIAPH1, DZIP1L, EEF1A2, EEF2, EIF4A2, EIF4A3, EIF4ENIF1, ELOB, ELOC,
EMSY, ENO1, EPS15L1, FASN, FHL3, FUBP1, GAPDH, GCN1, GTF2I, HCFC1, HDDC2, HNRNPK, HRNR, HSP90AA1, HSP90AB1, HSPA1B, HSPA1L, HSPA2, HSPA5, HSPA6, HSPA8, HSPB1, HSPD1, KHSRP, KIF5C,
LDHA, LMNA, MAP2K2, MATR3, MYH9, NDRG1, NUDC, NUMA1, OGT, OTOF, PCBP1, PDCD6IP, PGK1, PKP3, PODXL, RACGAP1, RIF1, RUVBL1, RUVBL2, SEPTIN9, SLK, SMARCC2, STK10, SYNE2, TAGLN2,
TGM2, TKT, TPI1, TRIM28, TRIP13, TTI1, TTK, TUBA1C, TUBA3E, TUBB, TUBB2A, TUBB4B, TUBB6, UBA52, VIM, WDCP
